Curated Gene Ontology annotations of one organism
Evidence codes: ISS sequence or structural similarity

host cell nucleus (cellular component, GO:0042025)
- A5HBD7 (Small t antigen): located in, ISS
- A5HBD5 (Major capsid protein VP1): located in, ISS
- A5HBG1 (Large T antigen): located in, ISS

3'-5' DNA helicase activity (molecular function, GO:0043138)
- A5HBG1: enables, ISS

ATP hydrolysis activity (molecular function, GO:0016887)
- A5HBG1: enables, ISS

Organism: WU Polyomavirus
